Progressive Neurological Conditions (part 2 of 15)
Homo sapiens, PanelApp Australia gene panels (green: diagnostic grade; amber: borderline; red: low evidence)

Parent terms: is a Neurology and neurodevelopmental disorders

Genes on the panel, continued:
- ARHGAP19: green, (biallelic; Charcot-Marie-Tooth disease, axonal, type 2KK, MIM# 621466) PMID:41086021
- ARHGEF10: amber, (monoallelic; ?Slowed nerve conduction velocity, AD, 608236; HMSN) PMID:14508709 PMID:21719701
- ARHGEF9: green, (x-linked; Epileptic encephalopathy, early infantile, 8, MIM# 300607) PMID:31942680 PMID:30048823 | red, (x-linked; Epileptic encephalopathy, early infantile, 8, MIM# 300607) PMID:31942680 PMID:30048823
- ARID1A (AT-rich interaction domain 1A): green, (monoallelic; Coffin-Siris syndrome 2 #614607) PMID:25168959
- ARID1B: green, (monoallelic; Coffin-Siris syndrome 1 MIM#135900)
- ARL13B: green, (biallelic; Joubert syndrome 8, MIM#	612291)
- ARL6: red, (biallelic; Bardet-Biedl syndrome 3, 600151)
- ARL6IP1: green, (biallelic; HSAN/SFN; Childhood-onset spastic paraplegia with mutilating, sensory>motor axonal neuropathy); (biallelic; Spastic paraplegia 61, autosomal recessive, MIM#615685) PMID:24482476 PMID:31272422
- ARMC9: red, (biallelic; Joubert syndrome 30, MIM#617622)
- ARPC3 (actin related protein 2/3 complex subunit 3): amber, (monoallelic; Charcot-Marie-Tooth disease MONDO:0015626) PMID:36928819 PMID:26166300
- ARPP21: red, (monoallelic; amyotrophic lateral sclerosis MONDO:0004976) PMID:30811981 PMID:31653410
- ARSA: green, (biallelic; Metachromatic leukodystrophy - # 250100; Arylsulfatase A deficiency) PMID:10987380; (biallelic; Metachromatic Leukodystrophy, 250100; Metachromatic leukodystrophy (#250100)); (biallelic; Metachromatic leukodystrophy, MIM# 250100; Severe late infantile form with mental retardation and severe course. Regression before 30 months); (biallelic; Metachromatic leukodystrophy, MIM#250100); 3 more
- ARSB: green, (biallelic; Mucopolysaccharidosis type VI (Maroteaux-Lamy), MIM# 253200; MONDO:0009661) PMID:11668612
- ARSI: red, (biallelic; Childhood onset spastic paraplegia) PMID:24482476
- ARSK (arylsulfatase family member K): green, (biallelic; Mucopolysaccharidosis MONDO:0019249, ARSK-related) PMID:34916232 PMID:32856704
- ARSL: green, (x-linked; Chondrodysplasia punctata, X-linked recessive (MIM#302950)) PMID:23470839
- ARV1: green, (biallelic; Developmental and epileptic encephalopathy 38, MIM#	617020) PMID:35227294 PMID:27270415
- ARX: green, (x-linked; Partington syndrome, MIM# 309510; Dystonia) PMID:11889467 PMID:15200506; (x-linked; Epileptic encephalopathy, early infantile, 1 MIM#308350; Hydranencephaly with abnormal genitalia MIM#300215) PMID:14722918 PMID:19738637 | red, (Cerebral Malformation Disorders)
- ASAH1: green, (biallelic; Spinal muscular atrophy with progressive myoclonic epilepsy; dHMN/dSMA); (biallelic; Farber lipogranulomatosis, MIM# 228000); (biallelic; Spinal muscular atrophy with progressive myoclonic epilepsy, 159950) PMID:8955159 PMID:22703880 | red, (biallelic; Spinal muscular atrophy with progressive myoclonic epilepsy, 159950)
- ASCC1: green, (biallelic; Spinal muscular atrophy with congenital bone fractures 2) PMID:26924529; (biallelic; spinal muscular atrophy with congenital bone fractures 2 (MONDO:0014807; MIM#616867)) PMID:26924529 PMID:28218388
- ASH1L: green, (monoallelic; Mental retardation, autosomal dominant 52, MIM#617796) PMID:34373061 PMID:25961944
- ASL: green, (biallelic; Argininosuccinic aciduria MIM#207900; Urea cycle disorders and inherited hyperammonaemias) PMID:2263616 PMID:12384776
- ASNS: green, (biallelic; Asparagine synthetase deficiency, MIM#615574; microcephaly) PMID:24139043 PMID:25227173
- ASPA: green, (biallelic; Canavan disease MIM#271900; disorder of amino acid metabolism) PMID:8252036 PMID:8023850; (biallelic; Canavan disease, MIM#	271900)
- ASPH: amber, (monoallelic; Exertional heat illness; malignant hyperthermia susceptibility, MONDO:0018493, ASPH-related) PMID:35697689
- ASPM: green, (biallelic; Primary autosomal recessive Microcephaly 5 - OMIM #608716) PMID:19770472
- ASPNAT: red, (biallelic; N-acetylaspartate deficiency - MIM#614063) PMID:11310630 PMID:19807691
- ASS1 (argininosuccinate synthase 1): green, (biallelic; Citrullinemia MIM#215700; Urea cycle disorders and inherited hyperammonaemias) PMID:19006241
- ASTN1: green, (biallelic; Intellectual disability; epilepsy) PMID:29706646 PMID:27431290
- ASXL3: green, (monoallelic; Bainbridge-Ropers syndrome, OMIM:615115) PMID:34436830
- ATAD1: green, (biallelic; Hyperekplexia 4, MIM#618011) PMID:28180185 PMID:29390050
- ATAD3A: green, (both monoallelic and biallelic; Harel-Yoon syndrome, MIM# 617183) PMID:28158749 PMID:27640307; (both monoallelic and biallelic; Harel-Yoon syndrome, MIM# 617183; Pontocerebellar hypoplasia, hypotonia, and respiratory insufficiency syndrome, neonatal lethal (PHRINL SYNDROME), MIM# 618810) PMID:27640307 PMID:32004445; (monoallelic; Global developmental delay, optic atrophy, axonal neuropathy, hypertrophic cardiomyopathy)
- ATCAY: green, (biallelic; Ataxia, cerebellar, Cayman type, MIM# 601238; MONDO:0011025) PMID:14556008 PMID:29449188
- ATG12: green, (biallelic; ATG12-related neurodevelopmental disorder, MONDO:0700092) PMID:41895291
- ATG2A (autophagy related 2A): red, (biallelic; complex neurodevelopmental disorder, ATG2A-related - MONDO:0100038) PMID:40631414
- ATG5: amber, (biallelic; ?Spinocerebellar ataxia, autosomal recessive 25) PMID:16625204 PMID:26812546
- ATG7: green, (biallelic; Spinocerebellar ataxia, SCAR31, MIM#619422) PMID:34161705
- ATIC: green, (biallelic; AICA-ribosiduria due to ATIC deficiency MIM#608688; disorders of purine metabolism) PMID:15114530 PMID:32557644
- ATL1: green, (monoallelic; HSN1D; Neuropathy, hereditary sensory, type ID, 613708) PMID:21194679 PMID:22340599; (both monoallelic and biallelic; Hereditary sensory neuropathy type ID, MIM 613708; Spastic paraplegia 3A, MIM 182600) PMID:16401858 PMID:16537571; (monoallelic; Spastic paraplegia 3A, autosomal dominant MIM#182600) PMID:16765570; (monoallelic; HSAN/SFN; Neuropathy, hereditary sensory, type ID , MIM#613708) PMID:21194679 PMID:24604904
- ATL3: green, (monoallelic; Hereditary sensory neuropathy type IF; HSAN/SFN) PMID:24459106 PMID:30666337; (monoallelic; Neuropathy, hereditary sensory, type IF, 615632; HSN1F) PMID:24459106 PMID:24736309
- ATM: green, (biallelic; Ataxia telangiectasia; Dystonia); (biallelic; Ataxia-telangiectasia MIM#208900) | amber, (biallelic; Ataxia-telangiectasia, MIM#208900; Childhood-onset progressive ataxia, conjunctival telangiectasia, sensory axonal neuropathy, chorea and dystonia, immunodefici) PMID:32259893 PMID:20301790
- ATN1: green, (monoallelic; Congenital hypotonia, epilepsy, developmental delay, and digital anomalies, MIM#618494) PMID:30827498 | red, (monoallelic; Dentatorubral-pallidoluysian atrophy, MIM#	125370) PMID:2742549
- ATP11A: green, (monoallelic; Leukodystrophy, hypomyelinating, 24 , MIM# 619851) PMID:34403372 PMID:39432785; (monoallelic; Focal epilepsy MONDO:0005384, ATP11A; Leukodystrophy, hypomyelinating, 24 MIM#619851) PMID:34403372 PMID:39432785
- ATP13A2: green, (biallelic; Spastic paraplegia 78, autosomal recessive, 617225; Kufor-Rakeb syndrome, 606693 AR) PMID:27217339 PMID:28137957; (biallelic; Kufor-Rakeb syndrome MIM#606693) PMID:21094623 PMID:20853184; (biallelic; Kufor-Rakeb syndrome MIM#606693) PMID:30868101 PMID:21362476; (biallelic; Kufor-Rakeb syndrome, MIM# 606693); 5 more
- ATP1A1: green, (monoallelic; Intellectual disability; seizures) PMID:30388404; (monoallelic; Charcot-Marie-Tooth disease, axonal, type 2DD,MIM# 618036; MONDO:0054833) PMID:29499166 | red, (monoallelic; Hereditary spastic paraplegia) PMID:31705535
- ATP1A2: green, (biallelic; Fetal akinesia, respiratory insufficiency, microcephaly, polymicrogyria, and dysmorphic facies, MIM# 619602) PMID:30690204; (monoallelic; Developmental and epileptic encephalopathy 98, MIM# 619605) PMID:33880529; (monoallelic; Alternating hemiplegia of childhood 1, MIM# 104290) PMID:15174025 PMID:15286158 | red, (monoallelic; Alternating hemiplegia of childhood 1, 104290; Familial hemiplegic migraine 2, 602481)
- ATP1A3 (ATPase Na+/K+ transporting subunit alpha 3): green, (monoallelic; ATP1A3-associated neurological disorder, MONDO:0700002); (monoallelic; ATP1A3-associated neurological disorder MONDO:0700002) PMID:20301294 PMID:17282997; (monoallelic; ATP1A3-associated neurological disorder, MONDO:0700002) PMID:15260953 PMID:17282997
- ATP2A1: green, (biallelic; Brody myopathy, MIM# 601003) PMID:32040565
- ATP2A2: amber, (monoallelic; Congenital myopathy, MONDO:0019952, ATP2A2-related; {Rhabdomyolysis, susceptibility to, 2}, MIM# 621236) PMID:39970126
- ATP2B1: green, (monoallelic; Intellectual developmental disorder, autosomal dominant 66, MIM# 619910)
- ATP2B2: green, (monoallelic; Neurodevelopmental Disorder, MONDO:0700092, ATP2B2-related)
- ATP2B3: green, (x-linked; Spinocerebellar ataxia, X-linked 1) PMID:37821930 PMID:36207321
- ATP2B4: amber, (monoallelic; Pure and complicated hereditary spastic paraplegia) PMID:29691679 PMID:25798335
- ATP5F1A (ATP synthase F1 subunit alpha): green, (monoallelic; Mitochondrial complex V (ATP synthase) deficiency, nuclear type 4A (MIM#620358), AD) PMID:34483339 PMID:34954817; (monoallelic; Mitochondrial complex V (ATP synthase) deficiency, nuclear type 4A (MIM#620358); Combined oxidative phosphorylation deficiency 22 616045) PMID:23599390 PMID:23596069 | amber, (monoallelic; Mitochondrial complex V (ATP synthase) deficiency, nuclear type 4A MIM#620358; Combined oxidative phosphorylation deficiency 22 616045) PMID:23599390 PMID:23596069
- ATP5F1B: amber, (monoallelic; Dystonia 38, susceptibility to, MIM# 621502; Hypermetabolism due to uncoupled mitochondrial oxidative phosphorylation 2, MIM# 620085) PMID:36860166 PMID:36239646; (monoallelic; Dystonia 38, susceptibility to, MIM# 621502) PMID:36860166 PMID:40276935
- ATP5F1D (ATP synthase F1 subunit delta): green, (biallelic; Mitochondrial complex V (ATP synthase) deficiency, MIM# 618120) PMID:29478781
- ATP5F1E: green, (biallelic; Mitochondrial complex V (ATP synthase) deficiency, nuclear type 3 MIM#614053) PMID:20566710 PMID:27626380 | amber, (biallelic; Mitochondrial complex V (ATP synthase) deficiency, nuclear type 3 MIM#614053)
- ATP5MC3 (ATP synthase membrane subunit c locus 3): green, (monoallelic; Dystonia, early-onset, and/or spastic paraplegia, MIM#	619681) PMID:34636445 PMID:34954817; (monoallelic; Dystonia, early-onset, and/or spastic paraplegia, MIM#619681) PMID:34636445 PMID:34954817 | red, (monoallelic; Dystonia, early-onset, and/or spastic paraplegia MIM#619681)
- ATP5MK: amber, (biallelic; Mitochondrial complex V (ATP synthase) deficiency, nuclear type 6 MIM#618683) PMID:29917077 PMID:30240627
- ATP5PB: red, (monoallelic; Hypermetabolism due to uncoupled mitochondrial oxidative phosphorylation-2 (HUMOP2), MIM#620085) PMID:36239646
- ATP5PO (ATP synthase peripheral stalk subunit OSCP): green, (biallelic; Mitochondrial complex V (ATP synthase) deficiency, nuclear type 7, MIM# 620359) PMID:34954817 PMID:35621276; (biallelic; Mitochondrial complex V (ATP synthase) deficiency, nuclear type 7, MIM# 620359) PMID:35621276 PMID:34954817
- ATP6AP1: green, (biallelic; immunodeficiency-47 (MIM# 	300972))
- ATP6AP2: green, (x-linked; Parkinsonism with spasticity, X-linked, MIM#	300911) PMID:30985297 PMID:23595882; (x-linked; Congenital disorder of glycosylation, type IIr, MIM# 301045) PMID:29127204 PMID:29388887; (x-linked; Intellectual developmental disorder, X-linked, syndromic, Hedera type MIM#300423) PMID:23595882
- ATP6V0A1: green, (both monoallelic and biallelic; Developmental and epileptic encephalopathy 104 MIM#619970; Neurodevelopmental disorder with epilepsy and brain atrophy MIM#619971)
- ATP6V0A2: green, (biallelic; Cutis laxa, autosomal recessive, type IIA, MIM# 219200; Wrinkly skin syndrome, MIM#278250) PMID:29952037 PMID:22773132; (biallelic; Cutis laxa, type IIA,219200) PMID:18157129 PMID:22773132
- ATP6V0C: green, (monoallelic; Epilepsy, early-onset, with or without developmental delay, MIM#620465; Epilepsy) PMID:33190975 PMID:33090716
- ATP6V1A: green, (both monoallelic and biallelic; Epileptic encephalopathy, infantile or early childhood, 618012; Cutis laxa, type IID, 617403) PMID:29668857 PMID:28065471
- ATP6V1B2: green, (monoallelic; Epileptic encephalopathy; Intellectual Disability) PMID:31655144 PMID:32934366
- ATP7A: green, (x-linked; Menkes disease MIM#309400; Occipital horn syndrome MIM#304150) PMID:7842019 PMID:8981948; (x-linked; Spinal muscular atrophy, distal, X-linked 3, MIM# 300489; dHMN/dSMA) PMID:20170900 PMID:33137485; (x-linked; Menkes disease, 309400) PMID:26937406 PMID:21924848; (x-linked; Menkes disease MIM#309400); 1 more | red, (x-linked; Spinal muscular atrophy, distal, X-linked 3, 300489)
- ATP7B: green, (biallelic; Wilson disease MIM#277900) PMID:17435591; (biallelic; Wilson disease, MIM# 277900); (biallelic; 277900 WILSON DISEASE) PMID:24002824 PMID:18210110; (biallelic; Wilson disease, MIM# 277900; Dystonia) PMID:32662046 | amber, (biallelic; Wilson disease, 277900) PMID:16966556 PMID:12020274; (biallelic; Wilson disease, MIM# 277900) PMID:27543917 PMID:28376267 | red, (biallelic; Wilson disease 277900; Wilson disease, 277900); (unknown)
- ATP8A2: green, (biallelic; Cerebellar ataxia, mental retardation, and dysequilibrium syndrome 4, MIM#615268) PMID:22892528 PMID:31612321
- ATP8B1: green, (biallelic; Cholestasis, progressive familial intrahepatic 1 MIM#211600; disorder of bile acid metabolism) PMID:9500542
- ATP9A: green, (both monoallelic and biallelic; Neurodevelopmental disorder with poor growth and behavioural abnormalities, MIM# 620242) PMID:34379057 PMID:34764295
- ATPAF2: red, (biallelic; ?Mitochondrial complex V (ATP synthase) deficiency, nuclear type 1, 604273) PMID:14757859; (biallelic; Mitochondrial complex V (ATP synthase) deficiency, nuclear type 1, OMIM# 604273) PMID:14757859
- ATR: red, (biallelic; Seckel syndrome 1  210600) PMID:12640452
- ATRX: green, (x-linked; ATR-X-related syndrome MONDO:0016980)
- ATXN10: red, (monoallelic; Spinocerebellar Ataxia 10; Parkinsonism)
- AUH: green, (biallelic; 3-Methylglutaconic aciduria type 1; Dystonia); (biallelic; 3-methylglutaconic aciduria, type I, MIM# 250950)
- AUTS2: red, (monoallelic; Intellectual developmental disorder, autosomal dominant 26	MIM#615834)
- B3GALNT2 (beta-1,3-N-acetylgalactosaminyltransferase 2): green, (biallelic; Muscular dystrophy-dystroglycanopathy (congenital with brain and eye anomalies, type A, 11, MIM# 615181; MONDO:0014071) PMID:23453667 PMID:33290285; (biallelic; Muscular dystrophy-dystroglycanopathy (congenital with brain and eye anomalies), type A, 11 MIM#615181)
- B3GALT6: green, (biallelic; Al-Gazali syndrome, MIM# 609465; Ehlers-Danlos syndrome, spondylodysplastic type, 2, MIM# 615349, MONDO:0014139) PMID:25149931 PMID:29443383
- B3GAT3: green, (biallelic; Multiple joint dislocations, short stature, craniofacial dysmorphism, with or without congenital heart defects, MIM# 245600) PMID:26754439 PMID:31988067
- B3GLCT: green, (biallelic; Peters-plus syndrome (MIM# 261540)) PMID:18199743 PMID:16909395
- B3GNT4: red, (biallelic; Hereditary neurological disease, MONDO:0100545, B3GNT4-related) PMID:41444428
- B4GALNT1: green, (biallelic; Spastic paraplegia 26, autosomal recessive (MIM #609195)) PMID:23746551 PMID:24103911; (biallelic; Spastic paraplegia 26, autosomal recessive MIM#609195) | amber, (biallelic; Spastic paraplegia 26, autosomal recessive (MIM#609195; MONDO:0012213)) PMID:20301682 PMID:23746551
- B4GALT1 (beta-1,4-galactosyltransferase 1): green, (unknown)
- B4GALT7: green, (biallelic; Ehlers-Danlos syndrome, spondylodysplastic type, 1, 130070) PMID:23956117 PMID:24755949
- B4GAT1 (beta-1,4-glucuronyltransferase 1): amber, (biallelic; Muscular dystrophy-dystroglycanopathy (congenital with brain and eye anomalies), type A, 13 MIM#615287)
- BAAT: green, (biallelic; Bile acid conjugation defect 1, MIM# 619232; Hypercholanemia, familial MIM#607748) PMID:12704386 PMID:23415802
- BAG3: green, (monoallelic; Myopathy, myofibrillar, 6 612954) PMID:22734908 | amber, (monoallelic; Myopathy, myofibrillar, 6 (MIM#612954; MONDO:0013061)) PMID:19085932
- BAIAP2: green, (monoallelic; Developmental and epileptic encephalopathy 120, MIM# 621468) PMID:41133935 PMID:38149472
- BANF1: red, (monoallelic; Hereditary peripheral neuropathy, MONDO:0020127, BANF1-related) PMID:36980188
- BAP1: green, (monoallelic; Kury-Isidor syndrome	, MIM#619762)
- BBS1: green, (biallelic; Bardet-Biedl syndrome 1, 209900) PMID:15637713
- BBS10: red, (biallelic; Bardet-Biedl syndrome 10, 615987)
- BBS12: red, (biallelic; Bardet-Biedl syndrome 12, 615989)
- BBS2: red, (biallelic; Bardet-Biedl syndrome 2, 615981) PMID:15637713
- BBS4: red, (biallelic; Bardet-Biedl syndrome 4, 615982)
- BBS5: red, (biallelic; Bardet-Biedl syndrome 5, 615983) PMID:15637713
- BBS7 (Bardet-Biedl syndrome 7): red, (biallelic; Bardet-Biedl syndrome 7, 615984)
- BBS9 (Bardet-Biedl syndrome 9): red, (biallelic; Bardet-Biedl syndrome 9, 615986)
- BCAP31: green, (x-linked; Deafness, dystonia and cerebellar hypomyelination, MIM#300475) PMID:24011989 PMID:28332767; (biallelic; Deafness, dystonia, and cerebral hypomyelination, 300475)
- BCAS3: green, (biallelic; Hengel-Maroofian-Schols syndrome, MIM# 619641) PMID:34022130; (biallelic; Hengel-Maroofian-Schols syndrome, MIM# 619641) PMID:34981858
- BCKDHA: green, (biallelic; Maple syrup urine disease, type Ia, MIM# 248600) PMID:34883003 PMID:34556729
- BCKDHB: green, (biallelic; Episodic ataxia during metabolic crises; paroxysmal nonkinesigenic dyskinesia); (biallelic; Maple syrup urine disease, type Ib, MIM# 248600) PMID:34883003 PMID:34556729; (biallelic; Maple Syrup Urine Disease, Metabolic encephalopathy, elevated branched chain amino acids in urine, acute axonal neuropathy)
- BCKDK: green, (biallelic; Branched-chain keto acid dehydrogenase kinase deficiency	MIM#614923)
- BCL11A: red, (monoallelic; Dias-Logan syndrome, MIM#	617101) PMID:27453576 PMID:32903878
- BCS1L: green, (biallelic; Bjornstad syndrome, MIM# 262000; Leigh syndrome, MIM# 256000) PMID:24172246 PMID:17314340; (biallelic; Mitochondrial complex III disorders; Mitochondrial Leukoencephalopathy); (biallelic; Bjornstad syndrome, MIM# 262000; Leigh syndrome, MIM# 256000) PMID:26563427 PMID:24172246
- BET1: red, (biallelic; Muscular dystrophy, congenital, with rapid progression, MIM# 254100) PMID:34779586
- BICD2: green, (monoallelic; Spinal muscular atrophy, lower extremity-predominant, 2A, autosomal dominant, MIM# 615290; MONDO:0014121) PMID:23664116 PMID:23664119; (monoallelic; distal myopathy MONDO:0018949) PMID:27784775 PMID:28635954 | amber, (both monoallelic and biallelic; Spinal muscular atrophy, lower extremity-predominant, 2A, autosomal dominant, MIM#615290; Spinal muscular atrophy, lower extremity-predominant, 2B, autosomal do) PMID:23664120 PMID:25497877; (both monoallelic and biallelic (but biallelic mutations cause a more severe disease form); Neurodevelopmental disorder, BICD2-related (MONDO#0700092)) | red, (monoallelic; Spinal muscular atrophy, lower extremity-predominant, 2A, autosomal dominant, 615290; Spinal muscular atrophy, lower extremity-predominant, 2B, autosomal domina)
- BLOC1S1: green, (biallelic; Neurodevelopmental disorder (MONDO:0700092), BLOC1S1-related) PMID:33875846; (biallelic; Neurodevelopmental disorder (MONDO:0700092), BLOC1S1-related)
- BLTP1 (bridge-like lipid transfer protein family member 1): green, (biallelic; lkuraya-Kucinskas syndrome, MIM# 617822) PMID:29290337 PMID:30906834
- BMP6: amber, (monoallelic; {Iron overload, susceptibility to} 620121) PMID:26582087
- BOLA3: green, (biallelic; Multiple mitochondrial dysfunctions syndrome 2 with hyperglycinemia, MIM# 614299) PMID:30302924 PMID:29654549; (biallelic; Multiple mitochondrial dysfunctions syndrome 2 with hyperglycinemia, MIM#614299) PMID:30302924 PMID:29654549
- BORCS5 (BLOC-1 related complex subunit 5): green, (biallelic; Lysosomal storage disease, MONDO:0002561, BORCS5-related) PMID:40385417
- BORCS8: green, (biallelic; Neurodegeneration, infantile-onset, with optic atrophy and brain abnormalities, MIM# 620987) PMID:38128568
- BPTF: green, (monoallelic; Neurodevelopmental disorder with dysmorphic facies and distal limb anomalies AD, MIM#617755) PMID:33522091 PMID:28942966
- BRAF: green, (monoallelic; Cardiofaciocutaneous syndrome, MIM# 115150) PMID:34309696
- BRAT1: green, (biallelic; Neurodevelopmental disorder with cerebellar atrophy and with or without seizures, MIM#618056) PMID:26483087 PMID:26494257
- BRCC3: amber, (x-linked; MoyaMoya Disease, syndromic, MONDO:0016820) PMID:21596366 PMID:33868155
- BRD9: red, (biallelic; Early onset Parkinson Disease MONDO:0017279) PMID:40959972
- BRSK1: green, (monoallelic; Neurodevelopmental disorder, MONDO:0700092, BRSK1-related) PMID:41035394
- BSCL2: green, (biallelic; Silver spastic paraplegia syndrome MIM#270685; Encephalopathy, progressive, with or without lipodystrophy	MIM#615924); (monoallelic; Silver spastic paraplegia syndrome MIM#270685; Neuropathy, distal hereditary motor, type VA MIM#600794) PMID:16765570; (both monoallelic and biallelic; Encephalopathy, progressive, with or without lipodystrophy, MIM#615924; Developmental and epileptic encephalopathy, BSCL2-related, dominant, MONDO:0100062) PMID:11479539 PMID:15181077; (monoallelic; Neuropathy, distal hereditary motor, type VC, MIM# 619112) PMID:14981520 PMID:15732094
- BSN: green, (both monoallelic and biallelic; Neurodevelopmental disorder (MONDO:0700092), BSN-related)
- BTD: green, (biallelic; Biotinidase deficiency MIM#253260; disorder of biotin metabolism) PMID:7550325; (biallelic; Biotinidase deficiency, MIM 253260) PMID:10801053 PMID:12359137 | red, (biallelic; Biotinidase deficiency, MIM# 253260) PMID:32734340 PMID:3399084
- C12orf57: green, (biallelic; Temtamy syndrome MIM#218340) PMID:29383837 PMID:31853307
- C19orf12: green, (both monoallelic and biallelic; Neurodegeneration with brain iron accumulation 4, MIM# 614298) PMID:23278385 PMID:21981780; (both monoallelic and biallelic; Neurodegeneration with brain iron accumulation 4, 614298; Spastic paraplegia 43, autosomal recessive, 615043) PMID:33688131 PMID:21981780; (monoallelic; neurodegeneration with brain iron accumulation 4 MONDO:0013674) PMID:21981780 PMID:23278385; (both monoallelic and biallelic; Mitochondrial membrane protein-associated neurodegeneration (MPAN); Neurodegeneration with brain iron accumulation 4, MIM# 614298) PMID:33688131 PMID:21981780; 2 more | red, (both monoallelic and biallelic; Neurodegeneration with brain iron accumulation 4	MIM#614298)
- C1QA: green, (biallelic; C1q deficiency, MIM# 613652) PMID:9225968 PMID:21654842
- C1QB (complement C1q B chain): red, (biallelic; C1q deficiency, MIM# 613652) PMID:23651859
- C1QBP: green, (biallelic; Combined oxidative phosphorylation deficiency 33, MIM# 617713) PMID:28942965; (biallelic; Progressive external opthalmoplegia; mitochondrial myopathy) PMID:32652806 PMID:28942965
- C1R: green, (monoallelic; Ehlers-Danlos syndrome, periodontal type, 1 (MIM# 130080); Leukodystrophy - adult onset) PMID:8958339 PMID:30535813
- C2orf69: green, (biallelic; Combined oxidative phosphorylation deficiency-53 (COXPD53), MIM#619423) PMID:34038740 PMID:33945503
- CA2: green, (biallelic; Osteopetrosis, autosomal recessive 3, with renal tubular acidosis, MIM# 259730) PMID:25674028
- CA5A (carbonic anhydrase 5A): green, (biallelic; Hyperammonemia due to carbonic anhydrase VA deficiency, MIM#	615751)
- CA8: green, (biallelic; Cerebellar ataxia and mental retardation with or without quadrupedal locomotion 3; Cerebellar ataxia and mental retardation with or without quadrupedal locomoti) PMID:21937992 PMID:19461874
- CACNA1A: green, (both monoallelic and biallelic; Developmental and epileptic encephalopathy 42, MIM# 617106; Episodic ataxia, type 2 MIM#108500) PMID:34267336 PMID:27476654; (monoallelic; Episodic ataxia, type 2 MIM#108500); (monoallelic; Episodic ataxia, type 2 MIM#108500; Spinocerebellar ataxia 6 MIM#183086) PMID:25468264 PMID:23441182
- CACNA1B (calcium voltage-gated channel subunit alpha1 B): green, (biallelic; Neurodevelopmental disorder with seizures and nonepileptic hyperkinetic movements, MIM#	618497) PMID:30982612 | red, (monoallelic; Myoclonus-dystonia syndrome MONDO:0000903) PMID:25296916 PMID:26157024
- CACNA1C: green, (monoallelic; Neurodevelopmental disorder with hypotonia, language delay, and skeletal defects with or without seizures, MIM#	620029) PMID:34163037
- CACNA1D: green, (monoallelic; Primary aldosteronism, seizures, and neurologic abnormalities MIM#615474) PMID:25620733 PMID:28472301
- CACNA1E (calcium voltage-gated channel subunit alpha1 E): green, (monoallelic; Epileptic encephalopathy, early infantile, 69, MIM#618285) PMID:30343943
- CACNA1G (calcium voltage-gated channel subunit alpha1 G): green, (monoallelic; Spinocerebellar ataxia 42, early-onset, severe, with neurodevelopmental deficits MIM#618087); (monoallelic; Spinocerebellar ataxia 42, early-onset, severe, with neurodevelopmental deficits, MIM#	618087) PMID:29878067; (monoallelic; Spinocerebellar ataxia 42, early-onset, severe, with neurodevelopmental deficits, MIM#618087) PMID:29878067
- CACNA1I: green, (monoallelic; Neurodevelopmental disorder with variable intellectual disability and speech impairment, with or without seizures (NEDISS), MIM#620114) PMID:33704440
- CACNA1S: green, (monoallelic; {Malignant hyperthermia susceptibility 5}, 601887) PMID:20301325 PMID:28011884 | red, (monoallelic; Hypokalemic periodic paralysis, type 1, MIM# 170400) PMID:11591859
- CACNA2D1: amber, (biallelic; Developmental and epileptic encephalopathy 110, MIM# 620149) PMID:35293990
- CACNA2D2: green, (biallelic; Cerebellar atrophy with seizures and variable developmental delay MIM#618501) PMID:23339110 PMID:24358150
- CACNB4: amber, (monoallelic; {Epilepsy, idiopathic generalized, susceptibility to, 9}	607682; {Epilepsy, juvenile myoclonic, susceptibility to, 6}	607682) PMID:10762541 PMID:35813387; (monoallelic; Episodic ataxia, type 5, MIM#613855) PMID:10762541 PMID:9628818 | red, (monoallelic; Episodic ataxia type 5, 613855) PMID:10762541 PMID:27003325
- CAD: green, (biallelic; Epileptic encephalopathy, early infantile, 50, MIM#	616457) PMID:28007989 PMID:25678555; (biallelic; Epileptic encephalopathy, early infantile, 50; OMIM # 616457)
- CADM3: green, (monoallelic; Charcot-Marie-Tooth disease, axonal, type 2FF, MIM# 619519) PMID:33889941 PMID:38074074
- CAMK2A: green, (both monoallelic and biallelic (but biallelic mutations cause a more severe disease form); ?Mental retardation, autosomal recessive 63 MIM#618095; Mental retardation, autosomal dominant 53 MIM#617798) PMID:29784083
- CAMK2B: green, (monoallelic; Mental retardation, autosomal dominant 54, MIM# 617799) PMID:29100089 PMID:29560374
- CAMK2D: amber, (monoallelic; Neurodevelopmental disorder (MONDO#0700092), CAMK2D-related) PMID:38272033
- CAMK4: green, (monoallelic; Intellectual disability; Autism) PMID:30262571 PMID:33098801
- CAMLG: red, (biallelic; Congenital disorder of glycosylation type IIz, OMIM #: 620201) PMID:35262690; (biallelic; Congenital disorder of glycosylation type IIz, OMIM #: 620201)
- CAMSAP1: green, (biallelic; Cortical dysplasia, complex, with other brain malformations 12, MIM# 620316) PMID:36283405
- CAMTA1: green, (monoallelic; Cerebellarataxia, nonprogressive, with mental retardation, 614756; Cerebellar ataxia with mental retardation, 614756) PMID:32157189 PMID:22693284 | red, (monoallelic; Cerebellar dysfunction with variable cognitive and behavioral abnormalities MIM#614756)
- CAPN1 (calpain 1): green, (biallelic; Spastic paraplegia 76 autosomal recessive, 616907; MONDO:0014827) PMID:27153400 | amber, (biallelic; Spastic paraplegia 76, autosomal recessive, 616907; MONDO:0014827) PMID:27320912 PMID:29678961
- CAPN3: green, (both monoallelic and biallelic (but biallelic mutations cause a more severe disease form); Muscular dystrophy, limb-girdle, autosomal dominant 4, MIM# 618129; Muscular dystrophy, limb-girdle, autosomal recessive 1, MIM# 253600) PMID:31937337 PMID:28881388
- CAPRIN1: green, (monoallelic; Childhood Dementia; Myoclonus-Ataxia) PMID:39878554; (monoallelic; Neurodevelopmental disorder with language impairment, autism, and attention deficit-hyperactivity disorder, MIM#	620782; Neurodegeneration, childhood-onset, wit) PMID:35979925 PMID:35977029
- CARS2: green, (biallelic; Combined oxidative phosphorylation deficiency 27, MIM# 616672; MONDO:0014728) PMID:25361775 PMID:25787132; (biallelic; Combined oxidative phosphorylation deficiency 27, MIM# 616672) PMID:25361775 PMID:25787132
- CASK (calcium/calmodulin dependent serine protein kinase): green, (x-linked; FG syndrome 4, 300422; Intellectual developmental disorder and microcephaly with pontine and cerebellar hypoplasia MIM#300749); (x-linked; FG syndrome 4 MIM#300422; Intellectual developmental disorder and microcephaly with pontine and cerebellar hypoplasia MIM#300749) PMID:24278995
- CASP8: green, (biallelic; Autoimmune lymphoproliferative syndrome, type IIB MIM#607271) PMID:41026346
